Organism: Homo sapiens
Source: Enrichr library Cancer Cell Line Encyclopedia
Set type: genes highly expressed in a cancer cell line relative to other lines
Resource: https://portals.broadinstitute.org/ccle/home

Genes (74):
LOC100506731, PAPPA2, LOC257396, TBC1D29P, CDH5, LOC100129104, SCN8A, LOC283483, LOC100506267, LOC201651, VEPH1, LOC152225, H1-3, LETM2, PTTG2, CLDN11, VSTM1, CCDC152, KAAG1, IL1A, LOC645431, CYS1, GPR17, NOX4, PHYHD1,
SSR3, ADTRP, LOC100506238, RBFOX3, H1-5, KRTAP4-9, RSPH4A, ECSCR, MIR503HG, CFAP251, ACTRT3, HSD11B1, PSMD2, ROBO4, ADAMTS6, SCARF1, INSC, NAGS, GABBR2, PEAR1, PDE2A, EPHB1, BLID, LPAR3, ELK3,
CFAP54, TMEM71, GPR4, CCDC169, TIE1, HOXD4, HTR7P1, ADAMTSL1, LOC100287216, OSCAR, LINC02877, KCNJ5-AS1, SMG6, LOC100129794, LOC100192378, PDPN, SWI5, AOX1, RNF17, CYP4A11, TBC1D26, RASSF8, TBX20, ESM1

Set: HEYA8 OVARY
